# antimicrobial humoral immune response mediated by antimicrobial peptide (GO:0061844)

Organism: Drosophila melanogaster
Source: FlyEnrichr library GO Biological Process GeneRIF Predicted zscore
Set type: genes predicted for the term from their co-expression with genes already linked to it

Genes (53):
AkhR anchor Apoltp Atg1 cer csw daw Dif DNaseII dnr1 dsb eas fon for foxo Gba1b Idgf1 Idgf2 Ilp6 Indy IP3K2 Iris Khc-73 lap Lapsyn
Lip4 Lsd-1 ltl Mctp Mhcl Mob2 modSP nec Nha2 norpA PGRP-LA PGRP-SD Pkn pug pyd3 Sesn sgg siz sky SPE Spn42Da Spn42Dd svp syd Thor
tsl v Wdr62
